# negative regulation of cardiac muscle tissue development

Organism: Homo sapiens
Source: miEAA, miRPathDB GO Biological process mature

microRNAs (24):
hsa-miR-19b-3p hsa-miR-200c-3p hsa-miR-205-5p hsa-miR-19a-3p hsa-miR-505-3p hsa-miR-21-5p hsa-miR-182-5p hsa-miR-196b-5p hsa-miR-1-3p hsa-miR-206 hsa-miR-152-3p hsa-miR-221-3p hsa-miR-31-5p hsa-miR-130b-3p hsa-miR-34c-5p hsa-miR-34a-5p hsa-miR-301a-3p hsa-miR-22-3p hsa-miR-7159-5p hsa-miR-34a-3p hsa-miR-130a-3p hsa-miR-519c-3p hsa-miR-449a hsa-miR-301b-3p
